Organism: Homo sapiens
Source: miEAA, miRTarBase mature

microRNAs (17):
hsa-miR-101-3p, hsa-miR-126-3p, hsa-miR-135a-5p, hsa-miR-135b-5p, hsa-miR-139-5p, hsa-miR-144-3p, hsa-miR-26b-5p, hsa-miR-3163, hsa-miR-32-5p, hsa-miR-323a-5p, hsa-miR-410-3p, hsa-miR-539-5p, hsa-miR-548v, hsa-miR-7849-3p, hsa-miR-889-5p, hsa-miR-92a-3p, hsa-miR-92b-3p

microRNA set: SLC39A6
